Organism: Homo sapiens
Source: ChEA3 tissue library, heart
Content: genes co-expressed with the factor in samples of this tissue

Co-expressed genes (300):
PKHD1, SLC12A1, PAX2, HOXD10, SLC5A8, ELF5, CDH7, CCDC198, PCDH15, CLDN8, FUT9, HOXD4, BMP3, KCNJ16, PTPRO, FAT2, HOXB9, TFCP2L1, LRRIQ1, ARMC3, HOXD9, RPL35AP31, TSBP1, KCNJ1, SLC34A1,
RXFP2, CASR, SLC13A1, KCNJ15, SIM1, SLC17A1, HNF4G, VAV3, RP11-577N1.2, RPL21P109, CLDN16, FBXL21P, NKAIN3, TMEM72, DCHS2, AXDND1, NOTCH2, CFAP43, DPP6, DNAH7, ATP6V0A4, HAO2, CHRNA7, RP13-644M16.5, PIK3C2G,
BTNL2, HOXD3, SEMA3D, ROBO2, FMN1, CDH16, OLFM3, CUBN, SPAG17, CLEC18B, ADAMTS16, ADGRG2, PAX8, POU3F3, POU3F4, FAT1, LHFPL3, RP11-261B23.2, GPC5, DACH1, TSGA10, AC005588.2, HOXA5, ATRNL1, USP17L2,
DNAH6, UGT8, FAT3, FREM1, SULT1C3, AC009336.19, TINAG, RPL17P19, HOXA2, BHMT, HNRNPH1, ZNF492, FRMD1, SACK1A, NEBL, MECOM, WT1, KIAA1210, GRM7, SCIN, OCA2, ELAVL4, DCC, RP5-862P8.2, TXNP6,
IFNK, AC004945.1, HOXC4, CLEC18A, USP17L11, MST1L, AP000866.1, ZNF663P, REN, CCDC14, DDX17, SYTL2, ZNF726, TAS2R3, HOXD8, EMX2, RP11-86K22.1, NUP58P1, PTPRQ, NPAS3, UNC5C, NTRK2, LRRC19, EYA1, RTKN2,
AGXT2, NDST3, TMPO, NRG3, CA10, GEMIN8P3, PEG3, NBPF10, HEPHL1, BMPR1B, ZNF99, OPCML, FRAS1, TMPRSS4, CENPF, TTC29, FAM133CP, TIA1, NEXMIF, SLC3A1, RFX3, SLC26A7, SPEF2, TDRD5, TMEM169,
SETBP1, PROM2, RP11-173G21.1, PRLR, HOXD11, PRDX3P3, DNAH12, MTMR7, HOOK1, ZNF300, KCNB2, SHANK2, DNAH8, DNAH14, MAGI2, TCP11X2, RP11-183E9.2, PRSS37, NPHS1, SYNE2, GFRA1, DYNC2H1, GPC3, ZNF594, TRPM3,
N4BP2, FAT4, MNS1, ZNF43, MTRNR2L11, PDZRN4, GTF2F2P1, COBLL1, USP17L7, CBLN4, PCDH18, LRATD1, ZNF736, TAS2R4, AC026348.1, NRIP1, LRRC4C, SFPQ, AC109631.1, MATR3, HOXC11, LRP6, RPL21P32, UTRN, MBNL3,
TOP2A, NOTCH2NLA, LRFN5, PHACTR2P1, RP11-744O11.2, CPSF6, CNKSR3, HMGA2, DNAH5, NXF2B, ANKRD36, HMGB1, ADGRV1, TCP11X1, KLHDC7A, MEST, WASF1P1, IMPDH1P11, UGT3A1, A1CF, HYDIN2, HOXB3, KIF12, OTUD3, ZNF37BP,
RAD51B, MBD5, HOXC5, ADAMTS20, CCSER1, ETNK1, HOXB6, HNRNPA1P2, CLRN3, SHISA9, AKIRIN1P1, IPCEF1, ANKDD1B, KRR1P1, HNRNPR, SOSTDC1, PTBP3, CBX5, PPP1R9A, HGD, KSR2, SLC16A10, HNRNPA1P29, MEIS1, HYDIN,
XRCC2, ZNF84, TNFRSF17, DICER1, ADGRL3, PRKDC, CTNNB1, KCNG3, ZNF107, HOXC9, MIB1, SMAD2, CHRM3, CSMD3, CNTRL, CCDC169, INSYN2A, ZNF678, USP17L22, AC006355.3, AC073052.1, RP11-203P23.2, ZNF334, RP11-144O23.8, CENPE,
EFCAB6, WDR17, ITGB3BP, ASPM, PYGO1, FZD3, CRYBG1, MTND2P2, DMTF1, XPO1, HINT2P1, ZNF519, SRRM1P3, RP11-351I21.7, FCRL5, TMPRSS2, AC003989.4, GABRG3, HOXA9, SPICE1, PCDH9, ZNF648, SH3YL1, ZNF207, PSMD10P1

Transcription factor: DACH2 (dachshund family transcription factor 2)
